Compound: XL-019
Species: Homo sapiens
Database: Probes & Drugs

Targets (31):
- AAK1 (AP2 associated kinase 1): biochemical pActivity 8.22
- ADCK1 (aarF domain containing kinase 1): biochemical pActivity 6.7
- BMP2K (BMP2 inducible kinase): biochemical pActivity 7.7
- BUB1 (BUB1 mitotic checkpoint serine/threonine kinase): biochemical pActivity 6.41
- CIT (citron rho-interacting serine/threonine kinase): biochemical pActivity 5.44
- CSNK2A2 (casein kinase 2 alpha 2): biochemical pActivity 5.15
- FLT3 (fms related receptor tyrosine kinase 3): biochemical pActivity 4.9
- GAK (cyclin G associated kinase): biochemical pActivity 7.3
- IKBKE (inhibitor of nuclear factor kappa B kinase subunit epsilon): biochemical pActivity 6.47
- JAK2 (Janus kinase 2): inhibitor; drug target
- LATS1 (large tumor suppressor kinase 1): biochemical pActivity 5.42
- LIMK1 (LIM domain kinase 1): biochemical pActivity 5.49
- MAPK8 (mitogen-activated protein kinase 8): biochemical pActivity 6.07
- MAPKAPK2 (MAPK activated protein kinase 2): biochemical pActivity 6.45
- MARK2 (microtubule affinity regulating kinase 2): biochemical pActivity 5.5
- MARK3 (microtubule affinity regulating kinase 3): biochemical pActivity 5.79
- MYLK3 (myosin light chain kinase 3): biochemical pActivity 7.01
- NEK3 (NIMA related kinase 3): biochemical pActivity 6.45
- NEK9 (NIMA related kinase 9): biochemical pActivity 5.66
- NLK (nemo like kinase): biochemical pActivity 7.57
- PDGFRB (platelet derived growth factor receptor beta): biochemical pActivity 5.95
- PIP4K2C (phosphatidylinositol-5-phosphate 4-kinase type 2 gamma): biochemical pActivity 5.8
- PLK4 (polo like kinase 4): biochemical pActivity 6.04
- PRKD2 (protein kinase D2): biochemical pActivity 4.17
- PRKD3 (protein kinase D3): biochemical pActivity 5.53
- RET (ret proto-oncogene): biochemical pActivity 5.88
- ROCK2 (Rho associated coiled-coil containing protein kinase 2): biochemical pActivity 5.4
- SIK2 (salt inducible kinase 2): biochemical pActivity 6.52
- SIK3 (SIK family kinase 3): biochemical pActivity 6.69
- TBK1 (TANK binding kinase 1): biochemical pActivity 6.25
- ULK3 (unc-51 like kinase 3): biochemical pActivity 6.53
